Disease: Waardenburg syndrome type 3
Species: Danio rerio
Database: Alliance of Genome Resources disease annotations
Description: A Waardenburg syndrome characterized by upper limb anomalies, congenital hearing loss, dystopia canthorum and pigmentation anomalies of eyes, hair, and skin that has material basis in heterozygous or homozygous mutation in the PAX3 gene on chromosome 2q36.
Identifier: DOID:0110949
Synonyms: Klein Waardenburg syndrome; Waardenburg syndrome, type III; Waardenburg syndrome with upper limb anomalies; WS3
Parent terms: is a Waardenburg syndrome
Evidence codes: IEA electronic annotation

Associated genes (2):
- pax3b (paired box 3b): implicated via orthology, IEA based on PAX3 (Hsa), Pax3 (Mmu)
- pax3a (paired box 3a): implicated via orthology, IEA based on PAX3 (Hsa), Pax3 (Mmu)
